GO term: cell proliferation involved in kidney development
Species: Macaca mulatta
Database: Gene Ontology annotations
Description: The multiplication or reproduction of cells, resulting in the expansion of the population in the kidney.
Identifier: GO:0072111
Parent terms: is a cell population proliferation; part of kidney development
Child terms with annotated genes: glomerular mesangial cell proliferation (1); kidney mesenchymal cell proliferation (3); mesenchymal cell proliferation involved in ureteric bud development (2); cell proliferation involved in metanephros development (5)
Aspect: biological process
Evidence codes: IEA electronic annotation

Genes annotated directly (1):
- OSR1 (odd-skipped related transcription factor 1): involved in, IEA

Further genes annotated to more specific terms (6):
- SHH (sonic hedgehog signaling molecule)
- BMP7 (bone morphogenetic protein 7)
- STAT1 (signal transducer and activator of transcription 1)
- BMP2 (bone morphogenetic protein 2)
- GPC3 (glypican 3)
- PDGFRB (platelet derived growth factor receptor beta)
